# hsa-miR-132

Organism: Homo sapiens
Source: Harmonizome dataset TargetScan Predicted Nonconserved microRNA Targets
Set type: microRNA
Association: target gene-microRNA associations predicted using nonconserved miRNA seed sequences
Measurement: association by computational motif search

Genes (362):
SLBP, ZNG1F, NFE2L2, DDX23, MUC13, TLCD5, RHOQ, RPL31, MCOLN3, TMEM50B, NVL, FAM184A, ZYG11A, ZNG1B, ZNG1A, SKAP2, MANEA, ASF1A, ZNG1C, SEC14L2, ZNG1E, SOD2, PSMD12, ALKAL1, NDUFAF6,
C22orf39, FAM227A, WDR5B, EFCAB9, NDUFA5, METTL25, ENPP4, MTMR1, CUL4B, MTFR2, INPP5K, MFSD11, PNKD, COA5, CCDC169, SLC20A1, TJP2, MELK, TMEM87A, PBDC1, SDF2, LEKR1, CDKL4, CCDC179, CYP2U1,
SLC25A20, MACIR, CCDC34, KRAS, NAXE, ZNF451, PAM, POGZ, ACAD9, LOC100507462, TECPR2, KCTD14, KRTAP4-1, NLN, GPHRB, GPHRA, FANK1, WDCP, GABRG1, PPM1K, DDX47, C8A, NAT10, RNASEH2B, PGM5,
EFEMP2, PRAMEF1, LGR4, PRR5L, AHCY, EDNRA, NOVA1, COL11A1, NIPSNAP2, MSL3, IQCH, MRM2, HAVCR2, BMPER, PKD1L1, TSPAN6, PCDH15, VDAC2, HRNR, HEXB, PACRG, RAD21, SETDB2, SEMA3D, CLDN16,
ITCH, PSMA2, PHF12, TMEM41B, PABPC1L2A, MIS12, DYRK4, PANX1, SHOX, TXLNA, SYN2, CASP7, WDR7, MRPL43, SEPSECS, SDCBP, RRS1, ZNF678, NR2C2, PWWP2A, GMNN, TGFB2, PSMA5, CACNB1, YIPF5,
SEMA4A, CNIH1, VPS35L, SCCPDH, IVNS1ABP, SEPTIN8, SURF6, SLC12A1, NEUROD4, SNX7, SLC1A3, TRNAU1AP, TC2N, GLIPR1, PRP4K, CCDC73, PLLP, LRRC10, KCTD15, PPRC1, ABCA12, KMT5B, NET1, CPAP, LCK,
MX2, RUFY3, SLCO4C1, ETFBKMT, LYN, UGT2A3, GAL3ST4, BCL10, SLC7A1, NTF3, FOLR2, DCAF13, CNTNAP3, SPPL3, USH2A, SLC38A10, NCKAP5, EPB41L5, ARGFX, CRACDL, PKN3, ANXA4, ACP1, MTMR6, DNTT,
LRRC2, SMOC2, LRRC58, EPN2, ZNF133, FGL2, PTPN4, ADAMTSL1, BLCAP, KDSR, CC2D2A, PNN, GMFB, FCRL4, ZFAND5, CBLL1, LIMS1, TIA1, APLP2, PRAME, CCSER1, CENPQ, GXYLT2, L3HYPDH, CFAP206,
MYO18B, CSF1, STAT4, COPS9, MTF2, PGAP4, CDC42EP3, RUBCNL, MSI2, SLC1A4, MPEG1, PIGK, CD300LF, SEC24A, SOSTDC1, RPGR, PRDM15, CEP120, DCAF10, PRKAG2, ORC4, UPK1B, ZNF695, GTF2H1, ZNF831,
SPATS1, ANO5, NBN, PPP1R1C, PELI3, AGTPBP1, ZNF229, RALGAPB, ZBTB17, SLC6A2, POLD3, NDUFB10, ERLEC1, STXBP1, TEX11, MAGI3, IMPG1, ST6GALNAC3, ZNF507, SIRT1, PRKD3, VWA3B, PARP11, PARPBP, NOXRED1,
ZNF236, TK2, EEF1AKMT2, RPL37, NKTR, SLC30A1, PRR15L, ZNF143, NEIL2, DGKE, ZFP3, PTGS2, RNF4, LOX, CAND1, CAPSL, COG5, FAM81A, PPAN-P2RY11, ZFP91, GPBP1, DCBLD2, NCAM2, PBOV1, ZC3H8,
FAM13C, DNAH5, ANP32E, KCNH5, P2RY11, MMS19, CNTNAP3B, PLA2G12A, GHSR, EID2B, EXOC2, CCN3, CFLAR, WT1, ALKBH8, PAX3, KCNK2, ARMC8, CEP78, KLK2, LRRC8E, MYOZ2, MGAM, FAM76B, CGGBP1,
SRSF8, ABCG1, DOT1L, FUBP1, YAP1, DHFR, GHR, ZNF322P1, LTB, MIPOL1, HIRA, PIK3AP1, MYB, PFAS, SHTN1, TOMM22, TRDN, AZIN1, HNRNPM, UBAC1, PLXDC1, PCTP, ATP10D, ARID4B, EIF5AL1,
NUDT16, BAAT, DDX5, WTAP, ZNF280C, DROSHA, SLC15A2, QSER1, LRRTM4, CABLES1, TMEM121B, DDO, FBXO9, TGFBI, ARID1B, PDE5A, MCM2, UNC5CL, TCF4, ZNF605, PEX2, ADGRL3, FLOT1, ORC6, SLC10A4,
GABPB1, H3-5, GOLGA6L1, ST8SIA2, USP10, VIT, ETNK1, EPB41L4B, ECT2, FAM199X, MAOA, CHRNA3

Link: http://www.targetscan.org/cgi-bin/targetscan/vert_70/targetscan.cgi?mirg=hsa-miR-132
